microRNA set: release of sequestered calcium ion into cytosol by endoplasmic reticulum
Species: Homo sapiens
Database: miEAA, miRPathDB GO Biological process mature

microRNAs (3):
hsa-miR-196b-5p hsa-miR-1-3p hsa-miR-1246
